# ZNF891 (zinc finger protein 891)

Organism: Homo sapiens
Source: ChEA3 tissue library, all tissues
Content: genes co-expressed with the factor in samples of this tissue

Co-expressed genes (300):
ZBTB8B RPS6KA5 ZNF793 CA5A ZBTB8A HNRNPA1P54 SLC35E3 ZNF26 MPV17L FAM221A RP11-307A17.2 CCDC122 SAG MCF2L2 CYSLTR1 C4orf36 SHISA9 ZNF445 ZNF556 TSLIG3C TRIM72 ZNF506 C5AR2 AGO3 HERC2P5
HERC2P8 CTD-2521M24.4 ZBTB25 C15orf40 TRIM73 KPNA5 ZNF713 MORN3 ASB3 SLC25A16 PEX26 WDPCP CHST12 PCDHB1 TCF23 ZNF814 USHBP1 AP4S1 PGBD4 C2orf92 PCDHA4 FAM241A ADAMTSL3 WTIP OPA3
RPAP2 ZNF70 HELB OLA1P3 ZNF382 TMEM192 RP5-1000K24.2 ZNF527 CDKL5 C2orf81 OPRD1 NUGGC PDZD7 TMEM212 LRRC57 ODF2L XKR9 FTO METTL21A GSTO2 HINFP GEMIN6 FRK HCAR1 TMEM213
ORC4 USP8 CYB5R5 MPLKIP MIPOL1 BCAS4 NPFFR1 TOGARAM2 INTU PDE6A ZBTB20 RILPL1 RP11-286N22.8 NEDD4 TLCD2 PKD1L2 KLHL33 ACBD7 CNR2 SUZ12P1 OPHN1 TCEANC2 SLC9A4 ZNF8 CCDC30
GABPB2 MGAT4C CFAP69 SCAND2P KCNMB1 ZNF347 HTN1 ZNF431 FBXO48 SLC36A2 NMNAT1 AC156455.2 CSPG4P12 TMEM45A SFXN2 P2RX5-TAX1BP3 CLN5 ZNF557 ALG14 ZNF785 FAM228B KB-1980E6.2 CFAP54 ASPA METTL2B
CACNA1A XPNPEP3 RP11-111M22.2 DMAC2L GTF2IRD2 KIR3DX1 YIPF4 TAF8 ZKSCAN3 RSKR CMB9-22P13.1 CHST6 ACOT11 ZNF283 AC073065.3 ABCC9 SPRYD4 BTBD7P1 INO80C NDUFV3 CATSPERB C2CD3 SULT1B1 ZNF554 GPALPP1
TBC1D8B FBXL20 ZNF850 ZNF791 AP006285.1 AP006285.2 ASB18 KIAA1328 MORC4 YWHAQP5 SCLY ZC3H11D TMEM266 CCDC125 L2HGDH EFCAB11 HYKK PCDHA9 ZNF383 SRGAP1 RIPPLY3 SLC27A5 OR7D2 GNRHR2 TCAF2
HOOK3 TTC7B IZUMO2 CFAP97D1 POLR2J3 SPIRE2 PAAF1 AP1M1 DRC8 NOPCHAP1 MOGAT3 CATSPERG STPG1 RP11-153M7.3 ZNF829 RP11-44D5.1 CEP43 ZNF774 F2RL3 GRAMD4P3 SHOX RP11-10O17.1 FAM227A RAD51D SPACA6
DISP2 ORAI2 KIN SFT2D2 RP11-566K19.12 CRX CACNA1D XKR4 RP11-15G8.1 ZNF674 ZNF716 AL354828.2 FUT2 ZNF320 PDE12 RP11-484L7.1 CRYBB2P1 RP1-34L19.1 SFI1 ZDHHC24 SPATA6L CROCCP3 CCNB3P1 CEACAM22P CMC2
GATD1 LRRC74B RP11-153I24.5 AFMID SLC35A3 VPS53 ATP1A4 ZNF397 RPLP0P2 MYO3B TMEM68 HLA-DQA1 SH2D3A NOL9 PACRGL RP11-2I17.1 OR7E94P AC110926.4 ZNF665 SPC25 C12orf60 SPATA17 RPP14 FSIP2 KCNE4
NAALADL2 ZNF587 WHAMMP3 SBF2 TMEM182 MDM4 ZNF66 TOR1AIP2 PCDHGA8 ATXN3 ZNF99 BLOC1S6 EXOSC6 PIAS2 CABP4 XRCC2 CTC-281F24.3 PCSK7 AC016712.1 CRPPA RP11-270M14.1 SPINK9 ATP10B MAPKAPK5 IDO2
ZSCAN30 LHFPL5 EFCAB12 MANSC1 SCAI CA5B MBD5 RP11-503N18.5 REXO1L1P HEMK1 ZNF101 PPP5D1P APOOL RP11-44F14.1 IGHVII-30-43 RP11-586D19.1 ZNF726 MARVELD2 GK5 TSLIG1 RP11-331G2.6 ZNF519 ASTN2 SLITRK5 ZNF7
